GO term: NSL complex
Species: Xenopus tropicalis
Database: Gene Ontology annotations
Description: A histone acetyltransferase complex that catalyzes the acetylation of a histone H4 lysine residues at several positions. In human, it contains the catalytic subunit MOF, NSL1/KIAA1267, NSL2/KANSL2, NSL3/KANSL3, MCRS1, PHF20, OGT1, WDR5 and HCF1.
Identifier: GO:0044545
Synonyms: non-specific lethal complex
Parent terms: is a H4 histone acetyltransferase complex
Aspect: cellular component
Evidence codes: IBA biological aspect of ancestor; IEA electronic annotation

Genes annotated directly (2):
- kansl3 (KAT8 regulatory NSL complex subunit 3): part of, IEA; IBA
- kat8 (K(lysine) acetyltransferase 8): part of, IEA; IBA

Genes annotated directly: part of, IBA (8):
- phf20l1 (PHD finger protein 20 like 1)
- kansl2 (KAT8 regulatory NSL complex subunit 2)
- mcrs1 (microspherule protein 1)
- phf20 (PHD finger protein 20)
- kansl1 (KAT8 regulatory NSL complex subunit 1)
- kansl1l (KAT8 regulatory NSL complex subunit 1 like)
- wdr5 (WD repeat domain 5)
- LOC100491917 (KAT8 regulatory NSL complex subunit 1)
